Organism: Homo sapiens
Source: Rat Genome Database disease ontology annotations
Evidence codes: IAGP association of genotype and phenotype

Genes annotated directly (1):
- FBLN5 (fibulin 5): IAGP from ClinVar; IAGP from OMIM; IAGP from ClinVar PMID:12189163; 4 more

Disease: autosomal recessive cutis laxa type IA
An autosomal recessive cutis laxa type I that has material basis in homozygous or compound heterozygous mutation in the FBLN5 gene on chromosome 14q32.
Identifier: DOID:0070135
Synonyms: ARCL1; ARCL1A; autosomal recessive cutis laxa type 1A
Parent terms: is a autosomal recessive cutis laxa type I
